Relations of Homo sapiens MORF4L1 in MSigDB transcription factor motif sets, through Pathway Commons

MORF4L1 has its expression controlled by MYB; PAX4; VDR; ZIC2.